positive regulation of camalexin biosynthetic process
Arabidopsis thaliana, Gene Ontology annotations

Any process that activates or increases the frequency, rate or extent of camalexin biosynthetic process.

Identifier: GO:1901183
Synonyms: activation of camalexin anabolism; activation of camalexin biosynthesis; activation of camalexin formation; activation of camalexin synthesis; positive regulation of camalexin anabolism; positive regulation of camalexin biosynthesis
Parent terms: is a regulation of sulfur metabolic process; is a positive regulation of phytoalexin biosynthetic process
Regulates: positively regulates camalexin biosynthetic process
Aspect: biological process
Evidence codes: IMP mutant phenotype

Genes annotated directly (3):
- AT2G41760 (amino-terminal glutamine amidohydrolase): acts upstream of or within, IMP PMID:30117535
- PAD4 (alpha/beta-Hydrolases superfamily protein): involved in, IMP PMID:10557364
- WES1 (Auxin-responsive GH3 family protein): acts upstream of or within, IMP PMID:22624950
